# 90S preribosome

Organism: Schizosaccharomyces pombe
Source: Gene Ontology annotations
Aspect: cellular component
Evidence codes: IBA biological aspect of ancestor; IEA electronic annotation; ISO sequence orthology

A large ribonucleoprotein complex considered to be the earliest preribosomal complex. In S. cerevisiae, it has a size of 90S and consists of the 35S pre-rRNA, early-associating ribosomal proteins most of which are part of the small ribosomal subunit, the U3 snoRNA and associated proteins.

Genes annotated directly (2):
- slx9 (ribosome biogenesis protein): part of, IEA; ISO
- utp4 (U3 snoRNP protein Utp4): part of, IEA

Genes annotated directly: part of, ISO (5):
cms1, enp2, mrd1, nat10, rpp0

Genes annotated directly: part of, IBA (8):
- bms1 (GTP-binding protein Bms1)
- bud22 (BUD22 family ribosome small subunit biogenesis protein)
- kri1 (krr family protein)
- nop9 (RNA-binding protein Nop9)
- rrp36 (rRNA processing protein Rrp36)
- tsr1 (ribosome biogenesis protein Tsr1)
- utp13 (U3 snoRNP-associated protein Utp13)
- utp20 (U3 snoRNP protein Utp20)

Further genes annotated to more specific terms (21):
noc202, ckb1, ckb2, noc4, noc1, utp18, erb1, pwp2, ppp1, mpp10, ytm1, utp6, noc201, utp22, nop14, rrp7, cka1, dip2, imp3, utp21, imp4

Identifier: GO:0030686
Parent terms: is a preribosome
Child terms with annotated genes: Noc1p-Noc2p complex (3); Noc4p-Nop14p complex (2); Pwp2p-containing subcomplex of 90S preribosome (5); UTP-C complex (5); Mpp10 complex (3); PeBoW complex (3)
